Curated Gene Ontology annotations of one organism
Evidence codes: EXP inferred from experiment; ISS sequence or structural similarity

extracellular region (cellular component, GO:0005576)
- W4VSF6 (O2 contryphan Vc1): located in, EXP PMID:26774129
- W4VS16 (Conotoxin Vc7.2): located in, EXP PMID:25464369
- A0A0F7Z3J2 (Thyrostimulin alpha-2 subunit): located in, EXP PMID:26301480
- P69747 (Alpha-conotoxin Vc1a): located in, EXP PMID:15170751
- A0A0F7YYV0 (Insulin-like peptide-1): located in, EXP PMID:26301480
- W4VSB6 (Conotoxin Vc7.1): located in, EXP PMID:25464369
- A0A0F7YZI5 (Thyrostimulin beta-5 subunit): located in, ISS
- A0A0F7YYX3 (Neuropeptide prohormone-4): located in, EXP PMID:26301480
- P0DOZ7 (Conorfamide-Vc1): located in, EXP PMID:25464369
- P69765 (Conotoxin vc5a): located in, EXP PMID:15170751
- A0A0F7YZQ7 (Elevenin-Vc1): located in, EXP PMID:26301480
- W4VSG7 (Conotoxin Vc1): located in, EXP PMID:25464369
- P69768 (Conotoxin vc5b): located in, EXP PMID:15170751

Organism: Conus victoriae
